Organism: Macaca mulatta
Source: Gene Ontology annotations
Aspect: cellular component
Further genes annotated only to more specific terms: 822
Evidence codes: IBA biological aspect of ancestor; IEA electronic annotation

Genes annotated directly (3):
- ANXA4 (annexin A4): is active in, IBA | located in, IEA
- ASPSCR1 (ASPSCR1 tether for SLC2A4, UBX domain containing): is active in, IBA | located in, IEA
- ATP13A2 (ATPase cation transporting 13A2): part of, IEA

Genes annotated directly: located in, IEA (21):
ACP3, APPL1, BAIAP2L2, CLCN3, DGKQ, GIPC1, GRB2, MYO6, NCK1, NCK2, PIKFYVE, RAB21, SLC2A4, SLC30A1, SLC30A10, SLC30A2, SLC30A3, SLC30A4, SLC30A8, TRAF2, WAS

Genes annotated directly: is active in, IBA (10):
- ANXA13 (annexin A13)
- ANXA11 (annexin A11)
- LOC694628 (annexin A8)
- ANXA5 (annexin A5)
- ANXA3 (annexin A3)
- ANXA9 (annexin A9)
- ANXA6 (annexin A6)
- ANXA1 (annexin A1)
- ANXA10 (annexin A10)
- ANXA7 (annexin A7)

GO term: vesicle membrane
The lipid bilayer surrounding any membrane-bounded vesicle in the cell.
Identifier: GO:0012506
Parent terms: is a organelle membrane; part of vesicle
Child terms with annotated genes: cytoplasmic vesicle membrane (840)
